# gria1

Organism: Homo sapiens
Source: Harmonizome dataset GeneRIF Biological Term Annotations
Set type: biological term
Association: gene-biological term associations from literature-supported statements describing functions of genes
Measurement: association by literature curation

glutamate receptor, ionotropic, AMPA 1. Glutamate receptors are the predominant excitatory neurotransmitter receptors in the mammalian brain and are activated in a variety of normal neurophysiologic processes. These receptors are heteromeric protein complexes with multiple subunits, each possessing transmembrane regions, and all arranged to form a ligand-gated ion channel. The classification of glutamate receptors is based on their activation by different pharmacologic agonists. This gene belongs to a family of alpha-amino-3-hydroxy-5-methyl-4-isoxazole propionate (AMPA) receptors. Alternatively spliced transcript variants encoding different isoforms have been found for this gene. [provided by RefSeq, Jul 2008] (NCBI Entrez Gene Database, 2890)

Genes (3):
CLINT1 GRIA1 GRIA3
